# StemCell_Koide10_356genes

Organism: Homo sapiens
Source: GeneSigDB
Tissue: Stem Cell
Study organism: Human
Platform: affy_U133Plus2
Source paper: PMID 21152935, TableS11

Supplemental Table 1. Identified Gene Set: 356 probe sets corresponding to 253 annotated genes that were statistically significantly differentially expressed between the trisomy 18 and euploid samples (adjusted p < 0.05). 

Genes (266):
RP11-278J20.1, CCDC120, GLI2, TCF7L2, 5S_RRNA, EMP1, EMP2, ZFHX3, CACUL1, RP11-443A13.2, GPR101, ZNF578, ZNF620, TBX2, PLEKHA4, AP001496.1, BBS4, RP11-513G11.1, C12orf76, CD96, LURAP1L, STON2, RP4-635B5.1, GABRG3, SLC7A2,
FAM13A-AS1, AC016629.2, SLCO1B1, WDR86, AFF4, C3orf36, HSDL2, PANK2, MIDN, GPM6A, PIAS4, ONECUT2, NFIB, TLK1, NEO1, LSM11, ITPKB, CKAP5, EPO, CD9, SLC8A1, ATP5MC2, CCDC85B, LRRC4C, AC092214.10,
MBNL3, NHERF4, CHD7, RABL6, CFB, KIF26A, CAMK2G, AP002478.2, EFHC2, CREBZF, SIAH3, PBRM1, ZMYM5, U66061.31, ARF3, EMC8, CABP7, RP11-21L23.3, SHANK2-AS3, LINC00523, ZNF613, MKNK1, TIAM1, SEZ6L, ATP8B1,
ZNF3, TMOD1, SLC25A33, RALGAPB, MRTFB, RP11-326C3.2, CRYGS, TMCC1, GNAS, IFNLR1, MACF1, NOL6, AC006050.2, AC011472.1, H3-3A, ERI3, FABP3P2, NUMA1, MAML3, EMILIN2, TMEM245, PKLR, SEMA6A, DRC3, G3BP1,
PLXNB2, NKX1-1, KHK, PITHD1, FMR1NB, SOBP, SCPEP1, GRTP1-AS1, TTLL12, ZNF506, CFAP91, OR2B2, NME7, NUCLEOLIN, SDK1, ZNF516, KHDRBS1, BKGD, MINK1, CTBP2, PRPH2, TUSC2, RIPOR1, Z83844.1, TRBC2,
REPIN1, TPSAB1, TSPEAR-AS1, HOOK3, NOTCH3, SPON1, SPEG, LDLR, NR1I3, ASF1B, AMN, RP3-340N1.5, ROCK1, ATXN7L1, IL17RC, TUBB1, MAPKAPK3, AC010325.1, GNAI3, ARL6IP4, MAN2A1, RP11-345P4.5, USP32, PPIL2, ASB10,
ZNF846, ABTB2, CYP2C9, CKAP4, PPP1R37, ST6GALNAC4, TMEM196, AC069281.1, ADRA2B, PICSAR, MAP4K2, AC093734.11, KERA, MMP11, NEUROD2, RSPO4, SENP3, PTPRD, ACTR5, WIPF1, SLC26A6, ST6GAL2, ATP2B2, LRRC40, IFT25,
AC006370.2, CD320, OR8G7P, U2, AC079354.3, RP11-305L7.3, DGKG, FCAMR, SIM1, UGT8, RGS11, KLHL35, KAZALD1, RP11-337C18.8, NCR1, SULF1, OR8B8, ANAPC2, GRK2, NLRP9, ZNF468, KLHL5, RNF40, ESR1, EMSY,
MTRF1, AC133552.1, GPR27, ITPR3, CYBB, USP36, RP11-54A4.2, CHRNB3, MICALL2, NKTR, ZNF32-AS2, RP1-140J1.1, MKNK2, RP11-38C18.2, CEACAM4, ITGA2B, CDK5RAP2, FTCD, MAP7D2, E2F4, DNAH9, ILF3, NAV1, NLGN2, LZTS1,
MYO1B, SFMBT1, RP13-539F13.3, ALKBH2, AC002310.7, RHBG, MAP3K15, RP11-94M14.2, AC058791.2, CASKIN1, EIF4G3, GPD1, XPR1, ARAF, CLDN2, KCNC2, DLC1, PCDHB18P, SCTR, SIGLEC8, PPP1R7, MRNIP, RP11-109D9.3, PADI1, PHF2,
LDAH, PARP6, CARMIL2, JMJD4, PCDH18, ANKFN1, NLN, CTD-2016O11.1, PSMD7, RGL4, AC217771.1, SBF2, CAMKK2, DNAAF8, CSNK2A1, SLC35G1
